# node of ranvier

Organism: Homo sapiens
Source: Harmonizome dataset COMPARTMENTS Curated Protein Localization Evidence Scores
Set type: cellular component
Association: protein-cellular component associations by integrating evidence from manual literature curation
Measurement: association by literature curation

An axon part that is a gap in the myelin where voltage-gated sodium channels cluster and saltatory conduction is executed. (Gene Ontology, GO_0033268)

Genes (16):
- MYOC (myocilin)
- SPOCK1 (SPARC (osteonectin), cwcv and kazal like domains proteoglycan 1)
- NFASC (neurofascin)
- KCNQ3 (potassium voltage-gated channel subfamily Q member 3)
- KCNQ2 (potassium voltage-gated channel subfamily Q member 2)
- SCN2A (sodium voltage-gated channel alpha subunit 2)
- SCN8A (sodium voltage-gated channel alpha subunit 8)
- ANK3 (ankyrin 3)
- CNTN2 (contactin 2)
- SPTBN4 (spectrin beta, non-erythrocytic 4)
- BIN1 (bridging integrator 1)
- SCN1B (sodium voltage-gated channel beta subunit 1)
- DLG1 (discs large MAGUK scaffold protein 1)
- CDH1 (cadherin 1)
- SCN1A (sodium voltage-gated channel alpha subunit 1)
- DAG1 (dystroglycan 1)
